Organism: Homo sapiens
Source: DSigDB
Evidence: approved drug, PubChem bioassay activity

Targets (19):
- AR (androgen receptor): Ratio Potency (uM) 0.0184045 uM; Potency 0.0309 uM; Ki 0.0394 uM; Potency 0.0863 uM
- CYP19A1 (cytochrome P450 family 19 subfamily A member 1): Potency 26.6032 uM; Potency 27.306 uM
- CYP2C19 (cytochrome P450 family 2 subfamily C member 19): IC50 3.0 uM
- ESR1 (estrogen receptor 1): Potency 12.2998 uM; Ratio Potency (uM) 32.1063 uM; Potency 48.5577 uM; ER Potency (uM) 58.829 uM
- ESR2 (estrogen receptor 2): EC50 3.3 uM
- IL1B (interleukin 1 beta)
- MDM2 (MDM2 proto-oncogene)
- MDM4 (MDM4 regulator of p53)
- NR1H4 (nuclear receptor subfamily 1 group H member 4)
- NR1I2 (nuclear receptor subfamily 1 group I member 2): Potency 39.8107 uM
- NR3C1 (nuclear receptor subfamily 3 group C member 1): Ki 0.0326 uM; IC50 1.9025 uM; IC50 4.1 uM; Potency 5.3538 uM
- NR3C2 (nuclear receptor subfamily 3 group C member 2): Ki 0.00232 uM; IC50 0.011 uM; IC50 0.049 uM; IC50 0.06 uM
- PGR (progesterone receptor): Ki 0.3997 uM; IC50 4.0 uM
- PPARD (peroxisome proliferator activated receptor delta)
- PPARG (peroxisome proliferator activated receptor gamma): Potency 39.8107 uM
- SLC47A1 (solute carrier family 47 member 1): IC50 18.6 uM
- TDP1 (tyrosyl-DNA phosphodiesterase 1): Potency 5.8048 uM; Potency 7.3078 uM; Potency 8.4144 uM
- THRB (thyroid hormone receptor beta): Potency 28.1838 uM
- TP53 (tumor protein p53): Potency 17.2289 uM; Ratio Potency (uM) 20.0875 uM

Compound: spironolactone
